zeaxanthin biosynthetic process
Canis lupus familiaris, Gene Ontology annotations

The chemical reactions and pathways resulting in the formation of zeaxanthin.

Identifier: GO:1901827
Synonyms: zeaxanthin anabolism; zeaxanthin biosynthesis; zeaxanthin formation; zeaxanthin synthesis
Parent terms: is a xanthophyll biosynthetic process
Aspect: biological process
Evidence codes: IBA biological aspect of ancestor; IEA electronic annotation; ISS sequence or structural similarity

Genes annotated directly (1):
- RPE65 (retinoid isomerohydrolase RPE65): involved in, IBA; IEA; ISS
